# 15592497-Table3

Organism: Homo sapiens
Source: Harmonizome dataset GeneSigDB Published Gene Signatures
Set type: PubMedID
Association: gene-PubMedID associations by PubMedID of publication reporting gene signature
Measurement: association by data aggregation

Genes (47):
ASF1B, ATP5PD, AURKA, BIRC5, BLM, BRIP1, C19orf48P, CDCA2, CDCA4, CDCA5, CDCA7, CDCA8, CDH4, CDT1, CKS2, CXCL14, DDB1, DHFR, E2F1, EIF2B5, ESPL1, EXO1, H3C10, HMGB3, HP1BP3,
HSPB7, JUNB, MCM3, MCM5, MEN1, MTX1, NEK2, ODC1, PLK1, PLK4, POLE2, POLQ, RECQL4, RFC3, RMI2, RRP1, SAE1, SLC25A14, SPOUT1, TK1, UBE2S, ZNF367

Study: PMID:15592497
Link: http://genesigdb.org/genesigdb/signaturedetail.jsp?signatureId=15592497-Table3
